Phenotype: oxidative stress resistance: normal
Species: Candida albicans SC5314
Database: Candida Genome Database phenotype annotations
Description: The level of resistance to oxidative stress.
Child terms with annotated genes: oxidative stress resistance: normal (hydrogen peroxide) (6); oxidative stress resistance: normal (menadione) (1); oxidative stress resistance: normal (1,1'-azobis(N,N-dimethylformamide)) (1)

Genes whose perturbation gives this phenotype (4):
- CTA26 (Cta26p): overexpression, homozygous diploid, classical genetics, on hydrogen peroxide and tert-Butyl hydroperoxide, expression restores wild-type tolerance to oxidative stress PMID:38048294
- SSK1 (mitogen-activated protein kinase kinase kinase): null, homozygous diploid, classical genetics, liquid or solid M199 pH 7.5 at 37 deg C, M199 pH 4.0 at 28 d PMID:10639412
- STE11 (mitogen-activated protein kinase kinase kinase): null, homozygous diploid, classical genetics PMID:17804815
- TLO1 (Tlo1p): overexpression, homozygous diploid, classical genetics, on hydrogen peroxide and tert-Butyl hydroperoxide, expression restores wild-type tolerance to oxidative stress PMID:38048294

Further genes annotated to more specific terms (6):
RFX2, TTR1, DDI1, CAALFM_CR09100CA, SOD1, SSD1
